Organism: Xenopus laevis
Source: Alliance of Genome Resources disease annotations
Evidence codes: IEA electronic annotation

Associated genes (2):
- pax3.L (paired box 3 L homeolog): implicated via orthology, IEA based on PAX3 (Hsa)
- pax3.S (paired box 3 S homeolog): implicated via orthology, IEA based on PAX3 (Hsa)

Disease: craniofacial-deafness-hand syndrome
A syndrome characterized by a flat facial profile, hypertelorism, a hypoplastic nose with slitlike nares, and sensorineural hearing loss that has material basis in heterozygous mutation in the PAX3 gene on chromosome 2q36.1.
Identifier: DOID:0111336
Synonyms: CDHS; Sommer-Young-Wee-Frye syndrome
Parent terms: is a autosomal dominant disease; is a sensorineural hearing loss; is a syndrome; is a Multiple Abnormalities; is a Craniofacial Abnormalities
